Organism: Xenopus laevis
Source: Alliance of Genome Resources disease annotations
Evidence codes: IEA electronic annotation

Associated genes (2):
- rnf13.L (ring finger protein 13 L homeolog): implicated via orthology, IEA based on RNF13 (Hsa)
- rnf13.S (ring finger protein 13 S homeolog): implicated via orthology, IEA based on RNF13 (Hsa)

Disease: developmental and epileptic encephalopathy 73
A developmental and epileptic encephalopathy characterized by onset in the months of life of refractory seizures, profound developmental delay, failure to thrive, hypotonia, and are unable to walk, speak, or feed properly that has material basis in heterozygous mutation in the RNF13 gene on chromosome 3q25.1.
Identifier: DOID:0112209
Synonyms: DEE73; early infantile epileptic encephalopathy 73; EIEE73; RNF13-related condition
Parent terms: is a early infantile epileptic encephalopathy; is a autosomal dominant disease; is a developmental and epileptic encephalopathy
